Cell type: Epithelial cell, Skin
Species: Mus musculus
Database: CellMarker 2.0
Cell Ontology: CL:0000066
Papers: Cell-specific alterations in Pitx32 regulatory landscape activation caused by the loss of a single enhancer. Nature communications 2021 (PMID 34903763) | Defining Epidermal Basal Cell States during Skin Homeostasis and Wound Healing Using Single-Cell Transcriptomics. Cell reports 2020 (PMID 32187560) | OVOL1 Regulates Psoriasis-Like Skin Inflammation and Epidermal Hyperplasia. The Journal of investigative dermatology 2020 (PMID 33333123) | Tracing the origin of hair follicle stem cells. Nature 2021 (PMID 34108685)
Tissue: Skin
Condition: normal

Marker genes (17):
- Anpep (alanyl aminopeptidase, membrane): company (PMID )
- Cd1d1 (CD1d1 antigen): company (PMID )
- CD282: company (PMID )
- Cd44 (CD44 antigen): company (PMID )
- Cdh1 (cadherin 1): experiment (PMID 34108685)
- Cdh3 (cadherin 3): experiment (PMID 34108685)
- Epcam (epithelial cell adhesion molecule): experiment (PMID 34108685)
- Ifngr1 (interferon gamma receptor 1): reported as CD119; company (PMID )
- Itga2 (integrin alpha 2): company (PMID )
- Itga6 (integrin alpha 6): experiment (PMID 34108685)
- Krt1 (keratin 1): experiment (PMID 32187560, 33333123)
- Krt14 (keratin 14): experiment (PMID 32187560, 33333123, 34108685)
- Krt15 (keratin 15): experiment (PMID 34903763)
- Krt17 (keratin 17): experiment (PMID 33333123)
- Krt5 (keratin 5): experiment (PMID 34108685)
- Krt79 (keratin 79): experiment (PMID 33333123)
- Wnt6 (WNT family member 6): experiment (PMID 34903763)
